Organism: Mus musculus
Source: Alliance of Genome Resources disease annotations
Evidence codes: IEA electronic annotation; TAS traceable author statement

Associated genes (5):
- Tcf12 (transcription factor 12): implicated via orthology, IEA based on TCF12 (Hsa)
- Nhlh2 (nescient helix loop helix 2): implicated via orthology, IEA based on NHLH2 (Hsa)
- Ndnf (neuron-derived neurotrophic factor): implicated via orthology, IEA based on NDNF (Hsa)
- Alk (anaplastic lymphoma kinase): implicated, TAS (Alk<tm1.1Rhp>) PMID:25955180
- Nr5a1 (nuclear receptor subfamily 5, group A, member 1): implicated, TAS PMID:11124111

Further genes annotated to more specific terms (27):
- Chd7 (chromodomain helicase DNA binding protein 7)
- Dusp6 (dual specificity phosphatase 6)
- Fezf1 (Fez family zinc finger 1)
- Fgf17 (fibroblast growth factor 17)
- Fgf8 (fibroblast growth factor 8)
- Fgfr1 (fibroblast growth factor receptor 1)
- Flrt3 (fibronectin leucine rich transmembrane protein 3)
- Fshb (follicle stimulating hormone beta)
- Gnrh1 (gonadotropin releasing hormone 1)
- Gnrhr (gonadotropin releasing hormone receptor)
- Hs6st1 (heparan sulfate 6-O-sulfotransferase 1)
- Il17rd (interleukin 17 receptor D)
- Kiss1 (KiSS-1 metastasis-suppressor)
- Kiss1r (KISS1 receptor)
- Lhb (luteinizing hormone beta)
- Nsmf (NMDA receptor synaptonuclear signaling and neuronal migration factor)
- Pnpla6 (patatin-like phospholipase domain containing 6)
- Pnpla7 (patatin-like phospholipase domain containing 7)
- Prok2 (prokineticin 2)
- Prokr2 (prokineticin receptor 2)
- Rnf216 (ring finger protein 216)
- Sema3a (sema domain, immunoglobulin domain (Ig), short basic domain, secreted, (semaphorin) 3A)
- Sox10 (SRY (sex determining region Y)-box 10)
- Spry4 (sprouty RTK signaling antagonist 4)
- Tac2 (tachykinin 2)
- Tacr3 (tachykinin receptor 3)
- Wdr11 (WD repeat domain 11)

Disease: hypogonadotropic hypogonadism
A hypogonadism characterized by a impaired signalling by gonadotrpin relasing hormone.
Identifier: DOID:0090070
Synonyms: CONGENITAL HYPOGONADOTROPIC HYPOGONADISM; congenital idiopathic hypogonadotropic hypogonadism; hypogonadotropic hypogonadism with or without anosmia; hypogonadotropism; isolated congenital gonadotropin deficiency
Parent terms: is a hypogonadism
Child terms with annotated genes: hypogonadotropic hypogonadism 11 with or without anosmia (1); hypogonadotropic hypogonadism 12 with or without anosmia (1); hypogonadotropic hypogonadism 13 with or without anosmia (1); hypogonadotropic hypogonadism 8 with or without anosmia (1); hypogonadotropic hypogonadism 15 with or without anosmia (1); hypogonadotropic hypogonadism 18 with or without anosmia (1); hypogonadotropic hypogonadism 7 with or without anosmia (3); hypogonadotropic hypogonadism 17 with or without anosmia (1); hypogonadotropic hypogonadism 16 with or without anosmia (1); hypogonadotropic hypogonadism 22 with or without anosmia (1); hypogonadotropic hypogonadism 20 with or without anosmia (1); hypogonadotropic hypogonadism 2 with or without anosmia (1); hypogonadotropic hypogonadism 5 with or without anosmia (1); hypogonadotropic hypogonadism 9 with or without anosmia (1); hypogonadotropic hypogonadism 6 with or without anosmia (1); hypogonadotropic hypogonadism 14 with or without anosmia (1); hypogonadotropic hypogonadism 24 without anosmia (1); hypogonadotropic hypogonadism 10 with or without anosmia (1); hypogonadotropic hypogonadism 19 with or without anosmia (1); hypogonadotropic hypogonadism 23 with or without anosmia (1); hypogonadotropic hypogonadism 21 with or without anosmia (1); Gordon Holmes syndrome (3); Kallmann syndrome (5)
